abnormal distal tubule
Xenopus laevis, Xenbase phenotype annotations

Abnormality of distal tubule.

Identifier: XPO:0100487
Synonyms: abnormality of distal tubule

Genes whose perturbation gives this phenotype (2):
- dnmbp.S (dynamin binding protein S homeolog): morpholino injection PMID:30863317; CRISPR PMID:30863317
- dnmbp.L (dynamin binding protein L homeolog): morpholino injection PMID:30863317; CRISPR PMID:30863317
